Organism: Homo sapiens
Source: CellMarker 2.0
Tissue: Gastrointestinal tract
Condition: Gastric Adenocarcinoma

Marker genes (1):
- CD14 (CD14 molecule): experiment (PMID 32532891)

Cell type: Macrophage, Gastrointestinal tract, Gastric Adenocarcinoma
Cell Ontology: CL:0000235
Papers: Dissecting transcriptional heterogeneity in primary gastric adenocarcinoma by single cell RNA sequencing. Gut 2020 (PMID 32532891)
